# liver benign neoplasm

Organism: Homo sapiens
Source: Alliance of Genome Resources disease annotations
Evidence codes: IEA electronic annotation; IEP expression pattern; IMP mutant phenotype

Tumors or cancer of the LIVER.

Associated genes (14):
- ALDOB (aldolase, fructose-bisphosphate B): marker via orthology, IEA based on Aldob (Rno)
- APOBEC1 (apolipoprotein B mRNA editing enzyme catalytic subunit 1): implicated via orthology, IEA based on Apobec1 (Rno)
- CDKN1A (cyclin dependent kinase inhibitor 1A): marker via orthology, IEA based on Cdkn1a (Rno)
- COL1A1 (collagen type I alpha 1 chain): marker via orthology, IEA based on Col1a1 (Rno)
- H2AX (H2A.X variant histone): marker via orthology, IEA based on H2ax (Rno)
- HSPA4 (heat shock protein family A (Hsp70) member 4): marker via orthology, IEA based on Hspa4 (Rno)
- IL10 (interleukin 10): marker via orthology, IEA based on Il10 (Rno)
- KMT5C (lysine methyltransferase 5C): marker via orthology, IEA based on Kmt5c (Rno)
- MAP2K3 (mitogen-activated protein kinase kinase 3): marker, IEP PMID:24233520
- MET (MET proto-oncogene, receptor tyrosine kinase): marker via orthology, IEA based on Met (Rno)
- MTHFR (methylenetetrahydrofolate reductase): marker via orthology, IEA based on Mthfr (Rno)
- NQO1 (NAD(P)H quinone dehydrogenase 1): marker via orthology, IEA based on Nqo1 (Rno)
- TTPA (alpha tocopherol transfer protein): marker via orthology, IEA based on Ttpa (Rno)
- TUT4 (terminal uridylyl transferase 4): implicated, IMP PMID:24056962

Further genes annotated to more specific terms (9):
HP, CYP2E1, CARM1, HPR, HNF1A, A2M, KRAS, PTPN11, TSC2

Identifier: DOID:916
Synonyms: epithelial hepatic and intrahepatic bile duct neoplasm
Parent terms: is a endocrine organ benign neoplasm; is a hepatobiliary benign neoplasm; is a Liver Neoplasms
Child terms with annotated genes: hepatocellular adenoma (8); hepatic angiomyolipoma (1)
